Organism: Xenopus laevis
Source: Alliance of Genome Resources disease annotations
Evidence codes: IEA electronic annotation

Associated genes (2):
- foxe3.S (forkhead box E3 S homeolog): implicated via orthology, IEA based on FOXE3 (Hsa)
- foxe3.L (forkhead box E3 L homeolog): implicated via orthology, IEA based on FOXE3 (Hsa)

Disease: anterior segment dysgenesis 2
An anterior segment dysgenesis that has material basis in homozygous, compound heterozygous, or heterozygous mutation in the FOXE3 gene on chromosome 1p33.
Identifier: DOID:0080607
Synonyms: ASGD2; congenital absence of lens; congenital aphakia; congenital primary aphakia; CPA; CPAK
Parent terms: is a autosomal recessive disease; is a anterior segment dysgenesis; is a Aphakia
